GO term: positive regulation of CD4-positive, alpha-beta T cell differentiation
Species: Rattus norvegicus
Database: Gene Ontology annotations
Description: Any process that activates or increases the frequency, rate or extent of CD4-positive, alpha-beta T cell differentiation.
Identifier: GO:0043372
Synonyms: positive regulation of CD4-positive T lymphocyte differentiation; positive regulation of CD4-positive T-cell differentiation; positive regulation of CD4-positive T-lymphocyte differentiation; positive regulation of CD4-positive, alpha beta T cell differentiation; positive regulation of CD4-positive, alpha beta T lymphocyte differentiation; positive regulation of CD4-positive, alpha beta T-cell differentiation
Parent terms: is a regulation of CD4-positive, alpha-beta T cell differentiation; is a positive regulation of alpha-beta T cell differentiation; is a positive regulation of CD4-positive, alpha-beta T cell activation
Regulates: positively regulates CD4-positive, alpha-beta T cell differentiation
Child terms with annotated genes: positive regulation of CD4-positive, CD25-positive, alpha-beta regulatory T cell differentiation (6); positive regulation of T-helper cell differentiation (23)
Aspect: biological process
Evidence codes: IEA electronic annotation; ISO sequence orthology; ISS sequence or structural similarity

Genes annotated directly (7):
- Cd83 (CD83 molecule): acts upstream of or within, ISO
- Tnfsf4 (TNF superfamily member 4): involved in, IEA; ISO
- Sash3 (SAM and SH3 domain containing 3): acts upstream of or within, ISO
- Socs1 (suppressor of cytokine signaling 1): involved in, ISS; ISO
- Ap3b1 (adaptor related protein complex 3 subunit beta 1): involved in, ISO
- Nckap1l (NCK associated protein 1 like): involved in, ISO
- Zbtb7b (zinc finger and BTB domain containing 7B): involved in, IEA; ISO

Further genes annotated to more specific terms (28):
- Anxa1 (annexin A1)
- Brd2 (bromodomain containing 2)
- Brd4 (bromodomain containing 4)
- Ccl19 (C-C motif chemokine ligand 19)
- Ep300 (EP300 lysine acetyltransferase)
- Foxp3 (forkhead box P3)
- Gimap5 (GTPase, IMAP family member 5)
- Gpr65 (G-protein coupled receptor 65)
- Hlx (H2.0-like homeobox)
- Il18 (interleukin 18)
- Il23a (interleukin 23 subunit alpha)
- Il2rg (interleukin 2 receptor subunit gamma)
- Il4r (interleukin 4 receptor)
- Il6 (interleukin 6)
- Klhl25 (kelch-like family member 25)
- Malt1 (MALT1 paracaspase)
- Mir326 (microRNA 326)
- Nfkbid (NFKB inhibitor delta)
- Nfkbiz (NFKB inhibitor zeta)
- Nlrp3 (NLR family, pyrin domain containing 3)
- Opa1 (OPA1, mitochondrial dynamin like GTPase)
- Prkcz (protein kinase C, zeta)
- Rara (retinoic acid receptor, alpha)
- Ripk2 (receptor-interacting serine-threonine kinase 2)
- RT1-Da (RT1 class II, locus Da)
- RT1-Db1 (RT1 class II, locus Db1)
- Shb (SH2 domain containing adaptor protein B)
- Socs5 (suppressor of cytokine signaling 5)
